Organism: Homo sapiens
Source: Harmonizome dataset DisGeNET Gene-Disease Associations
Set type: disease
Association: gene-disease associations curated from genetic association studies
Measurement: genetic association by data aggregation from genome-wide association and other genetic association studies

Genes (15):
CCL2, CFL1, CHKA, FGFR2, IL10, MTHFR, PAX3, PCMT1, PCYT1A, PDGFRA, PON1, TGIF1, TXN2, VANGL2, ZIC2

Set: Rachischisis
Link: https://www.disgenet.org/browser/0/1/0/C0266508
